HPO Gene-Disease Associations
Organism: Homo sapiens
Source: Harmonizome
Phenotype-causing gene mutations of human phenotypes from disease knowledgebases

recurrent hypoglycemia: MC2R, MRAP, SLC22A5
  Recurrent episodes of decreased concentration of glucose in the blood. (Human Phenotype Ontology, HP_0001988)
midnasal stenosis: SHH
  Abnormal narrowing (stenosis) of the midnasal cavity, i.e., of the middle nasal meatus, which in neonates can cause respiratory distress. (Human Phenotype Ontology, HP_0010644)
abnormality of the epiglottis: EIF4A3, FOXE1, GLI3, NEK1, PRRX1, SF3B4
  An abnormality of the epiglottis. (Human Phenotype Ontology, HP_0005483)
duplication of the middle phalanx of hand: RAB23
  This term applies if one or more of the middle phalanges of the hand are either partially duplicated, depending on severity leading to a broad or bifid appearance of the phalanges, or completely duplicated. (Human Phenotype Ontology, HP_0010008)
multiple pterygia: CHRNA1, CHRND, CHRNG
abnormal number of vertebrae: DHODH, GPC3, PAX3
  A deviation from the normal number of vertebrae in the spinal column. (Human Phenotype Ontology, HP_0030304)
chronic hemolytic anemia: ABCG5, ABCG8, PKLR
  An chronic form of hemolytic anemia. (Human Phenotype Ontology, HP_0004870)
aspiration pneumonia: GBA1, KMT2D, NFIX
  A bacterial pneumonia which is an acute pulmonary inflammatory response that develops after the inhalation of colonized oropharyngeal material containing bacteria. It is seen in individuals with dysphagia and gastric dysmotility. The disease has_symptom tachypnea and has_symptom cough. (Human Disease Ontology, DOID_0050152)
long second metacarpal: RUNX2
rheumatoid factor positive: CASP10, FAS, FASLG
  The presence in the serum of an autoantibody directed against the Fc portion of IgG. (Human Phenotype Ontology, HP_0002923)
pulverulent cataract: BEST1, FTL, GJA8, HSF4, MAF
  A kind of congenital cataract that is characterized by a hollow sphere of punctate opacities involving the fetal nucleus and that usually occurs bilaterally. (Human Phenotype Ontology, HP_0010693)
ridged fingernail: TINF2
  Longitudinal, linear prominences in the fingernail plate. (Human Phenotype Ontology, HP_0008402)
lower thoracic interpediculate narrowness: GNPTAB
  A reduction of the distance between the lower thoracic vertebral pedicles. (Human Phenotype Ontology, HP_0008470)
flared femoral metaphysis: TRPV4
multinodular goiter: ALMS1
  A goiter characterized by a multinodular enlargement of the thyroid gland. (Human Disease Ontology, DOID_0050489)
triangular epiphyses of the phalanges of the hand: GDF5
  A triangular appearance of the epiphyses of the phalanges of the fingers of the hand. (Human Phenotype Ontology, HP_0010238)
high-output congestive heart failure: ENG
  A form of heart failure characterized by elevated cardiac output. This may be seen in patients with heart failure and hyperthyroidism, anemia, pregnancy, arteriovenous fistulae, and others. (Human Phenotype Ontology, HP_0001722)
decreased serum complement c3: C3, CFI
hypoplasia of the fallopian tube: DCAF17, DHH, WNT3
  Developmental hypoplasia of the fallopian tube. (Human Phenotype Ontology, HP_0008697)
abnormality of the phalanges of the 3rd finger: COL2A1, FGFR2, GDF5, TWIST1
  Abnormality of the phalanges of the 3rd (middle) finger. (Human Phenotype Ontology, HP_0009316)
small, conical teeth: TP63
congenital nephrotic syndrome: NPHS1
erythroid hyperplasia: CDIN1, CDAN1, CBLIF, KLF1, PUS1
  Increased count of erythroid precursor cells, that is, erythroid lineage cells in the bone marrow. (Human Phenotype Ontology, HP_0012132)
congenital macroorchidism: FMR1
mild hearing impairment: MARS2, MFN2
  The presence of a mild form of hearing impairment. (Human Phenotype Ontology, HP_0012712)
partial abdominal muscle agenesis: COLEC11
  Failure to form of portions of the abdominal musculature. (Human Phenotype Ontology, HP_0005243)
absent external genitalia: CHUK, WNT3
  Lack of external genitalia in a male or female individual. (Human Phenotype Ontology, HP_0000042)
increased circulating acth level: AIP, MC2R, MRAP, POR
  An abnormal increased in the concentration of corticotropin, also known as adrenocorticotropic hormone (ACTH), in the blood. (Human Phenotype Ontology, HP_0003154)
cervical cord compression: COMP, IDS, RMRP
  Compression of the spinal cord in the cervical region, generally manifested by paresthesias and numbness, weakness, difficulty walking, abnormalities of coordination, and neck pain or stiffness. (Human Phenotype Ontology, HP_0002341)
bone-marrow foam cells: LIPA, NEU1, NPC1, NPC2, SMPD1
  The presence of foam cells in the bone marrow, generally demonstrated by bone-marrow aspiration or biopsy. Foam cells have a vacuolated appearance due to the presence of complex lipid deposits, giving them a foamy or soap-suds appearance. (Human Phenotype Ontology, HP_0004333)
